regulation of organic acid transport
Mus musculus, Gene Ontology annotations

Any process that modulates the frequency, rate or extent of the directed movement of organic acids into, out of or within a cell, or between cells, by means of some agent such as a transporter or pore.

Identifier: GO:0032890
Parent terms: is a regulation of transport
Regulates: regulates organic acid transport
Child terms with annotated genes: regulation of L-glutamate import across plasma membrane (9); regulation of glutamate secretion (32); regulation of gamma-aminobutyric acid secretion (13); negative regulation of organic acid transport (30); positive regulation of organic acid transport (63); regulation of proline transport (3); regulation of bile acid secretion (7); regulation of glycine import across plasma membrane (3); regulation of proline import across plasma membrane (2); regulation of aspartate secretion (2); regulation of L-lysine import across plasma membrane (1); regulation of L-leucine import across plasma membrane (3); regulation of L-arginine import across plasma membrane (3); regulation of fatty acid transport (39); regulation of glutamine transport (2)
Aspect: biological process
Evidence codes: IEA electronic annotation

Genes annotated directly (1):
- Il1b (interleukin 1 beta): involved in, IEA

Further genes annotated to more specific terms (102):
- Akt1 (Akt serine/threonine kinase 1)
- Hrh2 (histamine receptor H2)
- Sstr4 (somatostatin receptor 4)
- Slc38a3 (solute carrier family 38, member 3)
- Prkg1 (protein kinase, cGMP-dependent, type I)
- Abcb11 (ATP-binding cassette, sub-family B member 11)
- Gabbr1 (gamma-aminobutyric acid type B receptor subunit 1)
- Htr1a (5-hydroxytryptamine (serotonin) receptor 1A)
- Arg2 (arginase type II)
- Fabp3 (fatty acid binding protein 3, muscle and heart)
- Ces1g (carboxylesterase 1G)
- Ntsr1 (neurotensin receptor 1)
- Repin1 (replication initiator 1)
- P2rx7 (purinergic receptor P2X, ligand-gated ion channel, 7)
- Ces1a (carboxylesterase 1A)
- Pla2g6 (phospholipase A2, group VI)
- Pla2g3 (phospholipase A2, group III)
- Adora2a (adenosine A2a receptor)
- Dtnbp1 (dystrobrevin binding protein 1)
- Htr2c (5-hydroxytryptamine (serotonin) receptor 2C)
- Trh (thyrotropin releasing hormone)
- Pla2g10 (phospholipase A2, group X)
- P2ry2 (purinergic receptor P2Y, G-protein coupled 2)
- Ptgs2 (prostaglandin-endoperoxide synthase 2)
- Pla2r1 (phospholipase A2 receptor 1)
- Akt2 (Akt serine/threonine kinase 2)
- Abat (4-aminobutyrate aminotransferase)
- Mapk9 (mitogen-activated protein kinase 9)
- Slc36a2 (solute carrier family 36 (proton/amino acid symporter), member 2)
- Fxyd1 (FXYD domain-containing ion transport regulator 1)
- Acsl1 (acyl-CoA synthetase long-chain family member 1)
- Grik1 (glutamate receptor, ionotropic, kainate 1)
- Tnf (tumor necrosis factor)
- Dpysl2 (dihydropyrimidinase-like 2)
- Npy5r (neuropeptide Y receptor Y5)
- Psen1 (presenilin 1)
- Arl6ip5 (ADP-ribosylation factor-like 6 interacting protein 5)
- Cck (cholecystokinin)
- Grm2 (glutamate receptor, metabotropic 2)
- Acsl6 (acyl-CoA synthetase long-chain family member 6)
- Snca (synuclein, alpha)
- Erfe (erythroferrone)
- Septin2 (septin 2)
- Htr6 (5-hydroxytryptamine (serotonin) receptor 6)
- Il1rn (interleukin 1 receptor antagonist)
- Ces1f (carboxylesterase 1F)
- Hrh3 (histamine receptor H3)
- Itgb1 (integrin beta 1 (fibronectin receptor beta))
- Edn1 (endothelin 1)
- Slc17a8 (solute carrier family 17 (sodium-dependent inorganic phosphate cotransporter), member 8)
- Irs2 (insulin receptor substrate 2)
- Cldn2 (claudin 2)
- Arl6ip1 (ADP-ribosylation factor-like 6 interacting protein 1)
- Eprs1 (glutamyl-prolyl-tRNA synthetase 1)
- Fis1 (fission, mitochondrial 1)
- Avpr1a (arginine vasopressin receptor 1A)
- Tnfsf11 (tumor necrosis factor (ligand) superfamily, member 11)
- Pla2g4a (phospholipase A2, group IVA (cytosolic, calcium-dependent))
- Syt4 (synaptotagmin IV)
- Ces1e (carboxylesterase 1E)
- Grin2b (glutamate receptor, ionotropic, NMDA2B (epsilon 2))
- Stxbp1 (syntaxin binding protein 1)
- Lep (leptin)
- Map2k6 (mitogen-activated protein kinase kinase 6)
- Acsl4 (acyl-CoA synthetase long-chain family member 4)
- Agtr2 (angiotensin II receptor, type 2)
- Thbs1 (thrombospondin 1)
- Arhgef11 (Rho guanine nucleotide exchange factor 11)
- Il1a (interleukin 1 alpha)
- Rgs4 (regulator of G-protein signaling 4)
- Slc43a2 (solute carrier family 43, member 2)
- Rgs2 (regulator of G-protein signaling 2)
- Agt (angiotensinogen)
- Oxt (oxytocin)
- Acsl5 (acyl-CoA synthetase long-chain family member 5)
- Homer2 (homer scaffolding protein 2)
- Cltrn (collectrin, amino acid transport regulator)
- Rab3gap1 (RAB3 GTPase activating protein subunit 1)
- Htr1b (5-hydroxytryptamine (serotonin) receptor 1B)
- Per2 (period circadian clock 2)
- Avpr1b (arginine vasopressin receptor 1B)
- Sv2a (synaptic vesicle glycoprotein 2a)
- Adora1 (adenosine A1 receptor)
- Slc12a2 (solute carrier family 12, member 2)
- Slc43a1 (solute carrier family 43, member 1)
- Avp (arginine vasopressin)
- Slc38a2 (solute carrier family 38, member 2)
- Ace2 (angiotensin converting enzyme 2)
- Kmo (kynurenine 3-monooxygenase)
- Syk (spleen tyrosine kinase)
- Ptger2 (prostaglandin E receptor 2 (subtype EP2))
- Cyp4f15 (cytochrome P450, family 4, subfamily f, polypeptide 15)
- Nr3c1 (nuclear receptor subfamily 3, group C, member 1)
- Snap25 (synaptosomal-associated protein 25)
- Arg1 (arginase, liver)
- Slc6a1 (solute carrier family 6 (neurotransmitter transporter, GABA), member 1)
- Ptges (prostaglandin E synthase)
- Tnfrsf11a (tumor necrosis factor receptor superfamily, member 11a, NFKB activator)
- Mif (macrophage migration inhibitory factor (glycosylation-inhibiting factor))
- Grm7 (glutamate receptor, metabotropic 7)
- Slc7a5 (solute carrier family 7 (cationic amino acid transporter, y+ system), member 5)
- Atp5pf (ATP synthase peripheral stalk subunit F6)
